retinitis pigmentosa 90
Saccharomyces cerevisiae S288C, Alliance of Genome Resources disease annotations

A retinitis pigmentosa characterized by onset in the first decade of life of night blindness that has material basis in homozygous or compound heterozygous mutation in the IDH3A gene on chromosome 15q25.1.

Identifier: DOID:0112147
Synonyms: IDH3A-RELATED CONDITION; RP90
Parent terms: is a autosomal recessive disease; is a retinitis pigmentosa
Evidence codes: IEA electronic annotation

Associated genes (1):
- IDH2 (isocitrate dehydrogenase (NAD(+)) IDH2): implicated via orthology, IEA based on IDH3A (Hsa)
